Gene list: Complete atrioventricular canal
Species: Homo sapiens
Database: Enrichr library Rare Diseases AutoRIF ARCHS4 Predictions
Set type: genes associated with a disease
Resource: https://amp.pharm.mssm.edu/geneshot/

Genes (200):
A1BG, A1CF, AADAC, ABCB11, ABCB4, ABCC6, ABCG5, ABCG8, ACOT12, ACOX2, ACSM2A, ACSM2B, ACSM5, ACY1, ADH1A, ADH1C, ADH4, ADH6, AFM, AGT, AGXT, AGXT2, AKR1C4, ALB, ALDH1L1,
ALDH4A1, AMBP, ANGPTL3, AOX1, APCS, APOA2, APOA5, APOC1, APOC2, APOC3, APOC4-APOC2, APOF, APOH, ARG1, ARSL, ASGR1, ASGR2, BAAT, BHMT, BHMT2, C2, C3, C3P1, C4A, C4BPA,
C5, C6, C8A, C8B, C9, CFB, CFH, CFHR1, CFHR2, CFHR3, CFHR4, CFHR5, CFI, CPB2, CPN2, CYP2A6, CYP2B6, CYP2C18, CYP2C8, CYP2C9, CYP2D6, CYP2E1, CYP2J2, CYP4A11, CYP4A22,
CYP4F2, CYP8B1, DMGDH, DPYS, EHHADH, ENTPD5, F11, F12, F13B, F2, F7, F9, FGA, FGB, FGG, FGL1, FMO3, FMO5, FTCD, G6PC1, GATM, GBP7, GCKR, GJB1, GLYAT,
GLYATL1, GLYCTK, GPT, GYS2, HABP2, HAO1, HAO2, HGD, HGFAC, HNF4A, HP, HPD, HPN, HPR, HPX, HRG, HSD17B6, HYAL1, INHBC, ITIH1, ITIH2, ITIH3, ITIH4, KHK, KNG1,
LDHD, MAOB, MASP2, MAT1A, MBL2, MLXIPL, MST1, MST1L, MTARC2, MTND4P20, NAT2, NR1H4, NR1I2, ORM1, ORM2, OTC, PAH, PCK1, PCSK6, PIPOX, PLA2G12B, PLG, PLGLB2, PON1, PROC,
PRODH2, PROS1, RBP4, RBP5, REEP6, RGN, RP11-903H12.5, RP4-608O15.3, RP5-966M1.6, SAA4, SARDH, SDS, SEC16B, SELENOP, SERPINA1, SERPINA10, SERPINA11, SERPINA4, SERPINA5, SERPINA7, SERPINC1, SERPIND1, SERPINF2, SHMT1, SLC10A1,
SLC13A5, SLC22A1, SLC22A7, SLC25A47, SLC28A1, SLC2A2, SLC38A3, SLCO1B1, SMLR1, SPSB1, SULT2A1, TAT, TDO2, TM4SF5, TMPRSS6, UGT1A1, UGT1A3, UGT1A4, UGT1A9, UGT2B10, UGT2B15, UGT2B4, UGT2B7, UROC1, VTN
